Curated Gene Ontology annotations of one organism
Evidence codes: ISS sequence or structural similarity

cytoskeleton (cellular component, GO:0005856)
- G9FYP4 (Beta-actin): located in, ISS
- U3M6R2 (Beta-actin): located in, ISS

dense body (cellular component, GO:0097433)
- G9FYP4: located in, ISS
- U3M6R2: located in, ISS

focal adhesion (cellular component, GO:0005925)
- G9FYP4: located in, ISS
- U3M6R2: located in, ISS

plasma membrane (cellular component, GO:0005886)
- G9FYP4: located in, ISS
- U3M6R2: located in, ISS

Organism: Sebastes schlegelii
